VIIIA, right, paravermis
Homo sapiens, Harmonizome dataset Allen Brain Atlas Adult Human Brain Tissue Gene Expression Profiles

Set type: tissue
Association: gene-tissue associations by differential expression of gene across tissues
Measurement: gene expression by microarray

High expression (1640):
TEX38, LEO1, LOC100287728, UBTD2, SNAI2, CCDC59, THAP1, C1orf74, RANBP10, HES7, CBY3, EXO5, PINX1, IL17C, ZP1, GRK4, BRCC3, ITGB1BP2, CDK11A, TSKS, MED4, ZNF461, SNRNP40, WDR70, LOC100134173,
FXYD2, REV3L, GPR173, ZNF454, ZNF774, IRF6, LOC100128239, RAI2, GOLGA3, TRIM13, TPM4, LRWD1, NT5C1A, SEPTIN12, ING2, TNRC6C, ZNF696, NTF3, PYM1, KLC4, SOX12, ICMT-DT, PRKRIP1, ZUP1, ELK3,
MGC16142, SBF2, SRCAP, ZNF30, LCN8, TLX3, PRR14, MTBP, GJC1, TRMT44, AHCTF1, GIGYF1, SYF2, ST7, ZFAS1, RPS15, NRIP2, DGCR8, KDM8, SLC52A2, TEP1, RNF212, NR6A1, RPS11, PATL1,
RBM45, INTS8, DEPDC1B, LAMC1, MBD5, NAE1, WDR53, RPL13P5, SLC44A3, C1orf35, ZNF879, LINC01089, LAS1L, ST20-AS1, NUP107, LINC02078, STX10, SPATA7, CRTC1, BIVM, ELOB, ORC2, ZNF689, AJUBA, DPH7,
ATP6V0A2, SOCS1, CEL, ITFG2, PDSS1, WFIKKN1, TFAM, ETV2, HDAC8, TIGD5, PROCA1, RBAK, PAG1, ZNF333, LRRC37B, DROSHA, MTNAP1, ZIK1, FAU, HGFAC, TARBP2, ZBTB46, ZP2, AGFG2, C3orf18,
RHBG, PGM2, NCOA5, JARID2, MAPK7, IRF1, BBC3, CBFA2T3, BARHL2, ALG6, MORC2-AS1, TFB2M, PANX2, CMTM7, CCDC183, FADS6, NR2C2AP, CA9, CEP95, SLX4, ELOVL3, ITPRIPL1, FSCN3, C11orf68, DTX1,
IFNLR1, WDSUB1, ZNF544, MTMR3, KCTD11, UTP6, DCPS, PDCD11, ZCCHC10, TEAD4, POU2F2, PCDHGA2, ZNF778, HECTD3, LOC199882, USP27X, HPDL, MBIP, STPG4, DPF3, ZCCHC14, UPK3B, FUT1, INTS15, ELP6,
ZNF721, ASGR1, TBL2, SNHG12, ZNF77, OTOP3, MTERF2, KDM1A, ZCCHC3, POP1, CCDC154, ZNF777, RPL27, TAS2R14, SETD1B, SLC45A1, ZNF267, NOA1, ZNF557, HNRNPA1P33, VIPAS39, RNF170, LINC00926, LIPT1, GPRC5D,
ZNF586, CSKMT, MTG2, H1-2, ZNF702P, CCNE1, UBE2C, SPRY3, ELL, LY6G5B, POLDIP3, AQP7, HID1, HIRIP3, UBE2I, CENPVL1, ZSCAN9, TMEM253, WDFY3, CDKN1B, ZBTB6, MRPS34, ZNF792, SIRT1, GLE1,
TRIT1, SYCP3, LOC283861, IK, CCDC134, PEX1, EDEM2, DPM3, SLC26A1, ZNF862, DAND5, GGT6, RAD52, RBL1, CUTALP, ZNF235, TREX2, HSD17B1, ZNF704, RINL, ZSCAN21, NFKBID, ZNF876P, GON4L, CDAN1,
DCP1A, ZNF513, OSGEP, TNRC18, LRRC37A4P, ZNF776, P2RY11, HEATR4, TRIM46, LINC00619, NUP35, ZNF773, KRT19, RPRD1B, TNFRSF18, MGARP, KRI1, UGT2B15, ZNF576, CNNM3, SSH1, AOC2, ADRM1, TSPYL3, MBLAC1,
ATXN7, SEC61A1, BRF1, IRF2BP1, GPR107, ORAI3, FRY, MED22, SNRNP48, CCNF, GALNT4, ILKAP, FBXO25, LTB, ZNF677, SLC2A14, MACO1, ZBTB35, ZNF133, ZBTB39, BTNL2, PCDHB18P, PRR12, MSL2, TLCD3A,
TAB1, JMJD6, TBC1D22B, IGHMBP2, TFB1M, LOC100129138, LTA4H, TRIM52, KLHL18, FBXL12, EPHB1, RGN, ITPKC, TOP3A, ZNF830, ST7-AS1, LOC202181, SVIL, LINC00324, KHNYN, ZNF768, GATAD2B, POU2F3, NYNRIN, SPINK6,
ILF3-DT, VARS2, EXOSC10, LINC02145, ZNF148, ST7L, ATP23, LOC100133131, CLPP, CXXC5, AFG2B, ZNF48, H2AB2, CENPT, COL19A1, RPL27A, DOK7, H1-3, TIGD2, SNX15, PPOX, TSGA10IP, TENT5B, THAP3, BGLAP,
WSCD1, H2BC18, POLR1H, CARD19, BCL9L, UQCC4, SLC2A8, SLC39A1, BRD10, DCP2, SFMBT1, JRK, RRS1, KCNK10, TOE1, HEXD, C5orf24, TPRN, CHRNA10, UTP23, NFRKB, PLAGL2, MTMR14, MIS18A, ZIC5,
PRRT4, RARS1, ISM2, MAPK9, GPATCH1, SIRAL2, ATG4A, SYTL1, HNRNPU, PELI2, RASIP1, SYNGR4, MBD6, RBM12, PRDM4, FAM201B, PRPF39, BAHCC1, IPO9, RPL8, ZGRF1, KCTD8, SPATA6L, PCDHB15, RPL7A,
RPS4Y2, LRRC42, PRSS27, SP4, NPIPB8, GADD45G, RBMX, COLEC11, USF1, C20orf204, ARMS2, ANKLE1, TEX10, GMEB1, MMP21, RAE1, LOC338667, LOC100129917, SKOR1, FDXR, EHMT1, P3H1, RPUSD3, DEFB1, ATP7B,
LOC100287825, USP42, SLC22A14, KCTD5, UIMC1, PTPN4, CRIP3, TSSC4, PHOSPHO2, ZNF394, THSD1, AFG3L1P, ZNF581, GJB5, FRG2C, ZNF45, RPS16, LOC100287590, ZNF524, GJA5, SYCE2, PRSS30P, IMMP1L, XKR8, DISP2,
SPDYE1, SH2D6, ACSM1, POPDC2, CEP128, LOC643201, COL6A1, TBC1D31, ZNF512B, BICRAL, SEPTIN7P9, C20orf173, MDC1, WDCP, TMEM229B, GPRC5C, SNHG29, STRC, AMHR2, PHRF1, MOGS, CNPY1, TOB2, BIRC6, PPIEL,
MUTYH, TMEM89, NFKBIL1, AGRP, FAM226A, EPOR, GPSM1, ZNF8, STX5, SPEN-AS1, GOLGA8A, GYS1, SUZ12, UNKL, CMTM6, ZNF598, C8orf76, PLVAP, VESTAR, ZNF439, LRRC26, HSF4, SARM1, XKR7, AFMID,
MASP2, HROB, ZNF398, APOBR, GTF3C2, RPP21, TONSL, LIN28A, BRIX1, FMNL3, LOC100128361, KLHL30, NPR2, TMEM145, ARMC7, RARS2, COMMD5, RC3H1, TTTY10, CCNJ, TSTD3P, HNRNPA1P35, SPIN3, VN1R1, H2AC4,
CELF4, SNORD22, NOXO1, LOC100132261, MED18, ALDH1L2, HIVEP3, SULT1A1, SLC36A1, THRSP, VASH1, FBXO27, PMS2P4, ATXN2L, ZNF567, YTHDF1, MAML3, BAGE, ZNF32, OR1F1, ZSCAN30, ADAMTS13, TBCK, TSPAN4, ARSJ,
TRAFD1, PUM3, LIMA1, CYB561D1, QTRT1, CRTC2, FBXL20, SNHG1, LENG1, EYA3, ALDH3B2, CARD16, PRR16, GRIN2C, CLK2P1, KLF13, ZNF300P1, SPDYE2, MFSD6L, IQCN, ALKBH7, WWOX, TEFM, NGDN, HNRNPA3,
TSEN54, FPGS, FBXO17, GAS1, CARD17P, TTC7B, RBM4, TEPSIN, SRRM3, LINC01341, ZNF70, KCNK4, KRTCAP3, ZNF90, SRGAP2, NRTN, AFAP1L2, LOC391322, USPL1, PGC, TXNL4B, MAP3K3, KIAA1614, CABIN1, BOC,
WRAP53, TFAP2E, NRDE2, YRDC, DEGS2, RNF168, CCNJL, ZNF662, LHX1, REPS1, ZNF385D, CELA1, TMEM25, DUBR, CCER2, FAM222A-AS1, DNASE1L2, ANKAR, LOC392264, MST1P2, THAP7, MLX, PHKA2, SNRPD1, PPP1R3E,
C16orf86, SPEN, AMER3, LOC100129492, DSCC1, HFE, PTCH1, TRMT6, NAA35, CHTF18, RPH3AL, USF3, KDM5D, LGALS13, UNC50, ZNF534, MSRA, SEPTIN9, NPIPB5, WRNIP1, ATXN7L1, MRS2, LIN37, PRND, ZFP62,
NDP, ZMYM5, FOXN3, SPRED3, R3HCC1L, FANCG, PRSS3P2, METTL18, IKBKB, ANKRD39, UNC45A, TMEM51, CCDC12, TRAF2, SOCS7, FBXW10, C1orf162, NPFF, NPFFR1, CPSF1, RPS4Y1, ACTL9, CROCC, APRT, ATAD3A,
RPL29, PMS2P9, CNPY4, ZBTB5, PITPNM3, U2SURP, NUAK2, NFIB, FAM131B, FBXW10B, PALB2, SEMA6C, METTL14, DNAJC12, HDHD5, SNAPC4, GRID2, AHDC1, NFATC2IP, RPL13A, ZNF793, RASGEF1C, ZFP2, PWP1, ZNF16,
ETV3, COL4A2, LYN, POLD1, MAP3K4, COQ6, RPL18AP3, RNASEH2A, TDRKH, DNAAF10, PRAG1, EMC9, VMA12, ING4, CEP250, GPATCH8, MAN2C1, PIAS3, KRT31, GNA11, KBTBD7, CAMK2N2, MCTS1, KANSL2, GTF2E2,
ETAA1, H2AC25, TTTY14, RSL1D1, LOC100287525, SPTSSA, RANBP1, PRDM10, FAAP20, RPL10L, SSNA1, ARHGEF39, COL11A2, APPBP2, VNN2, RDH5, MTSS1, ZNF618, VPS37A, DTX2P1-UPK3BP1-PMS2P11, CCL27, ANKS6, UPF1, MAPKBP1, ATF1,
LYSMD1, KLF9, ASPSCR1, MDGA1, UNCX, POGZ, DGCR5, EIF3D, RAD51C, QSOX2, ZBTB8A, GUSB, PIAS1, TOPORS, ZNF781, RBM25, CTC1, SEL1L3, PRLH, TNK1, ZSWIM3, EIF2A, ZNF841, NKAIN1, WTIP,
KCNC1, TGS1, CYP2R1, NPEPL1, CLP1, LINC01530, SMARCE1, GPR83, CLHC1, TMPRSS9, RPGR, PKIB, ZNF584, ADAT2, PYCARD, CTU1, OXSR1, CASTOR3P, CCDC110, TGM1, RLN3, SP3, TMEM63C, RRM1, L1TD1,
GCOM1, MFN1, MIDEAS, PRAC1, MYCBPAP, TOP3B, SLC26A10P, CCNP, XXYLT1, ACAP1, EXOSC1, OBSCN, GOSR1, CALML6, CD70, MREG, RUNX1-IT1, NSFP1, ZDHHC13, C2CD5, MAP2K3, C1orf220, RAX, LOC730183, MCM3AP-AS1,
CDON, XPO1, CITED2, CCDC28B, POFUT1, QRSL1, INO80E, KMT5C, TAPBP, LOC100131510, IGDCC3, TCEA2, FASTKD3, HSD11B2, DENND5B, NUDT6, MAST1, MAU2, DCAF16, COMMD2, PRDM1, PCDHB11, BIRC5, PPP4R3A, DGKG,
GRB7, NUP62, PRRT2, PYGB, ERICH6, C1QTNF2, TRPV1, ZNF835, ATAD5, NOXA1, FNBP4, VPS37D, LOC346329, PAX2, SPTB, GCNT1, CATSPERQ, SLC13A2, KIAA0319L, CSNK2B, PAX7, LIN9, HHIPL1, EDC3, JAGN1,
PURB, CDC7, LATS2, CEP76, NSD1, COL8A2, RUNX1T1, KCNV2, MOSPD3, CREB3L4, CECR2, RYK, MZF1, HAPLN3, RABL6, TAMM41, FAM228A, RNF187, SNX14, ADAT3, UBN1, H1-4, HAUS5, KAT6A, CASP6,
CIZ1, COX19, FABP7, ALG2, ASH1L, ACVR2B, PPWD1, ZMYM6, POLR3C, NMUR1, KDM3B, RPS9, RAX2, DDX17, EIF2B1, PGBD3, RANBP3, DAB2IP, F2, INAFM1, SRPK3, CYP2C18, ITGA2B, GRAMD1A, ZNF182,
C10orf95, ERICH1, NPIPB4, KIAA0087, C12orf57, CELA2B, GFOD2, ABCG1, CARMIL3, KDM4B, LOC729458, PYDC1, CTRL, WDR83, GRM6, PRECSIT, TRRAP, SERPINF2, ZNF252P-AS1, ABCB8, TAF4, ABCB9, ZNF620, INSM1, KRT8,
NRXN2, P3H3, SLC39A12-AS1, RBFA, COL27A1, ZBTB24, PDE9A, MTRFR, TULP3, CTDP1, MTNR1A, SPDYE2B, ANKRD6, TMEM43, ANKK1, LARP4B, SFI1, ZNF767P, FGFRL1, TAF1C, TAF2, NR1D1, ZNF660, SP2, YIPF7,
PHC2, RNPEP, ABCC8, HSPA14, CLDN3, CES3, MC1R, ILF2, ARID3C, SPANXN5, SORBS3, RSBN1, GGT7, BIRC7, PARD6B, RSBN1L, UNG, TNFRSF25, PDRG1, GBGT1, CTNNBIP1, HDGFL2, UPF3B, AMMECR1L, SUPV3L1,
SAFB, INO80C, ZNF442, PLEKHO1, PRSS1, ADCK5, ITIH4, EBF1, RBM6, C2orf42, LCE2C, SLC9A1, SPON2, SNRNP35, SPTBN4, CLDN9, NOL11, ZC3H4, FANCE, DDX19B, SMTN, CLUHP3, SPDYE3, NSUN5P2, KARS1,
POLD3, BNIPL, CDC42EP5, ACP7, ZNF154, KHDC3L, GALK1, NUSAP1, GLCE, NSMAF, CSAD, YY2, KIDINS220, ZRSR2, GPLD1, ABHD17A, TAS2R46, CTDSPL2, ABHD17AP3, ABLIM1, DNAH10, USP39, PRSS22, KRT39, RSPO1,
ZNF318, FBXO21, NFKB1, WASH3P, NUP85, RNF112, PKNOX1, RNF113A, NPDC1, NOP53, UBASH3B, TMEM240, NFX1, SPNS1, METTL27, SRF, NKX2-1, MAP3K6, RECQL4, TSPAN5, U2AF2, PCK2, SPC24, DHX35, NKTR,
BICD2, MST1, PLCXD1, ARHGAP29, PPP4C, ARID3A, ABL2, SMN2, FKBP7, FAT2, ZNF772, APOO, STEAP3, EEF1DP3, EPS8L2, CDK5RAP3, ADAMTS2, MIGA2, DHRS1, LOC644083, H2BC5, FUT6, TOP1, ZNF296, TOR2A,
TENM1, RBM14, PWWP2A, ACBD6, CALCOCO1, GTF2H4, LUC7L3, RASSF7, DRAM2, NR2C1, HNRNPUL1, HELLS, SYCN, RUFY1, REC8, SYNGR1, CWF19L2, CD209, SCAP, ZFC3H1, NUCLEOLIN, PDZD7, RMND1, CCDC144NL, DDX11L5,
UBXN1, STAG3L2, MAGEE2, LOC100287049, GPR35, ZFYVE26, ZNF740, RPL18, GP6, DHX32, AKAP17A, CATSPERG, CHAD, PHF2, MAMDC4, ABLIM3, RNF152, BCLAF1, ASPHD2, SSC5D, ELAVL3, PLD2, KASH5, ACCS, CEP131,
LINC01556, UBTF, CADM3, MVB12A, KAZN, ACSM2B, SVBP, BTG1, EZH2, DCAF12, SFRP5, ACE2, DHDDS, VGLL2, SHANK3, BEND7, DELE1, SLC5A5, ZNF302, NKIRAS2, EPB41L4A-AS1, LOC731157, IL16, MMADHC, ERGIC1,
PLAG1, BTAF1, SZT2, PDE3B, SP9, SULT1A2, FARP2, RNU12-2P, GRM4, TTTY15, PLEKHM1, PAX5, LRFN3, CCDC57, NACA, CLCNKB, LEFTY1, PPM1J, KLK8, ZDHHC11, BCAR1, SIDT1, TMEM209, LOC151174, POLG2,
PEX6, CENPM, BLTP3A, PSPN, CA8, ZBTB44, TRMT10B, ZNF543, ZNF446, PGAM2, CACNG2, CHST4, EPHA1, MMP24, PAFAH1B3, DCUN1D5, ENDOV, SMARCC2, TMED9, BMP1, LPCAT4, DDX27, TLR9, LYPLA1, GLYATL2,
H1-6, STH, LOC100129478, RNF122, KMT2E, ANKRD53, EMC3-AS1, SHMT2, MED1, RBBP8NL, GRAMD1B, DCUN1D3, RYR1, ZIC3, LMBR1L, LOC646870, CLDN18, MEGF11, SELENOO, FBL, MED30, LINC01521, CEP57, USP37, NHLH2,
RPS17, CLIP1, ADAMTS16, CASP14, ST20, CNNM4, PHF19, KDM5C, TUBA3C, NUMB, DGAT1, GPANK1, TIMM29, BCL7A, NEIL1, CCR10, ZFAT, TAF3, HOGA1, SHARPIN, BTBD17, ODF2, PCDHGC4, PAXX, C2orf68,
ZNF324, ORAI2, MTMR8, PNPLA2, TAS2R31, VN1R2, TMEM216, MRPL45, MED13L, HYLS1, CHAMP1, EMD, ATF6B, ABHD14A, SS18L2, TMEM238, BUD13, SRSF9, LY6S-AS1, DIXDC1, SHMT1, MGRN1, TRIM39, EHD1, NUTM2E,
HPX-2, ZNF408, SCNN1D, RSAD1, TAFAZZIN, BRD7, PPAN-P2RY11, FLJ33534, SYT12, MCM6, NFIC, TAS2R43, LURAP1, TSLIG3B, ADAM19, ARHGEF10L, HS3ST1, PLEKHH3, AFF3, RPUSD2, DOK2, CCNL1, ATXN2, TIGD3, PAXIP1,
TSPAN17, C15orf61, PPIL2, ZNF491, IFIT1, FLCN, ZNF500, DACT1, CNOT3, ATP6AP1L, JUP, TAS2R30, COXFA4L3, PGM5-AS1, ARL17A, FBXL22, LOC171391, DTX3, ZNF823, ZNF836, GNL3L, TSPAN18, UBALD1, ACAP3, MTA1,
COIL, SRRM4, LOC440311, ZNF843, RPS7, CACNA1A, MSRB1, SAMD14, HLA-A, DIDO1, ZNF415, PUS7, TENT4A, ZNF112, SLC15A4, MYH3, SUSD6, HSD3B7, GCC1, PKN2, RCAN3, ZNF532, EP300, ZNF609, RBFOX3,
GALNT12, SLC16A13, C1QTNF12, CLASRP, ST18, TOR1B, ZNF236, UNC5B, GNG13, METTL25B, ASMTL-AS1, AMH, NCK2, DCAF15, OTX2, CDK12, PRSS38, ZNF280C, KDM2B, LINC02908, WAC, TADA2A, GCHFR, CDIN1, REEP2,
RAD54L2, ALDOC, FH, LOC100288570, ERCC5, KRTAP4-2, COG7, DECR2, SLC26A2, TPCN2, DDX20, H3C15, GPR158, WDR62, WNT3A, VLDLR-AS1, MEX3C, ALDH1A3, WASH2P, ESPNL, VTN, LOC100133315, SNCAIP, DNMT1, PPP1R35,
PALM3, DLG1, FLJ16124, DDX55, ZNF782, ZNF574, COMMD3, HSCB, TMEM184A, LARP1BP1, USP48, RESF1, XAB2, MXD1, CLOCK, ZP3, CENATAC, SSPOP, MCEE, ZNF256, NFIX, DSN1, GAL3ST3, CLVS2, BAK1,
CREBBP, PHF3, TMEM102, RNF144A, BRICD5, THUMPD2, MCF2L, GINS1, SF3A2, PC, FICD, ELMOD3, PROSER3, LGALS3, RPL10, MTHFD1L, SMC1A, ANKRD13D, ZNF335, ARFGAP3, TSLIG3C, SH2B2, FZD7, FGF17, HBZ,
EPPK1, TRIM65, JPH4, WDR18, N4BP1, DKFZp434L192, SLC25A34, PKD1, STK11, HLA-DPB2, RBM10, GUCY2F, ANKZF1, ITPRID1, AKT2, IL38, DNAJC7, NHLRC4, SLC4A11, PRORSD1P, APOC4, PMS2P3, ARHGEF40, LOC154761, ADAM11,
FBXL3, MORN1, TAF15, FAAH2, ZFY, CDH22, EXOSC8, CATSPER2P1, SHF, PHAF1, POLR1G, KHDC1L, TRIB3, WDR25, RSKR, RIPPLY2, LOC100133920, SPMIP10, CCDC120, LETM2, HACL1, TRMT1L, TMPRSS7, CFP, ZNF473,
CASP8AP2, MPG, KRT8P41, ZNF554, MOCOS, EIF2S2, RRAD, PPP1R13L, CDK8, GOLT1A, IP6K2, ANP32A, CYP21A2, TGDS, TRMT11, ZNF460, SNHG15, SIAH2, MAGIX, GEMIN2, TMEM259, ZIC4, PPP2R2D, LYSMD3, PKMYT1,
STRA13, STK11IP, RPL10P1, TCF3, PMS2, SULT1A4, ADAMTS18, ZNF177, UAP1, ANKRA2, SAT2, CDH7, RNF31, OMP, SH3BP5, E4F1, HOOK1, SF3B2, FBXO38, PTPN23, DUSP5, RPS6KL1, C9orf72, RHPN2P1, USP9Y,
DBR1, FANCD2, NXPH3, ARIH2OS, SGF29, INTS10, PDE3A, FAM3D, ZNF419, EPC1, SLC35F4, XRRA1, TOP6BL, RPS6KA1, HSF2, YY1, BTN2A2, KLRA1P, CACNA1B, ARFGAP1, ORC6, RFX7, FYB2, ZNF611, ZNF3,
SUV39H2, SPDL1, LOC100130285, SGCA, CHRND, BDKRB2, MRM2, COG6, NR2C2, ANKRD28, PABPN1, SPECC1L, CAMKK2, GATA4, TIAM1, PGLS, ZXDC, CHSY1, PDCD7, PLEKHG6, MAP3K12, MAB21L1, ZDHHC5, CICP26, SPPL2B,
IL18BP, MICAL1, C9orf50, FOXJ2, MED23, GDPD3, NLRX1, NBPF22P, RNF146, TMEM161B, B4GALT1, MEIS1, TMEM132E, SLC8A2, FOXH1
